15361855-SuppTable1
Homo sapiens, Harmonizome dataset GeneSigDB Published Gene Signatures

Study: PMID:15361855
Link: http://genesigdb.org/genesigdb/signaturedetail.jsp?signatureId=15361855-SuppTable1
Set type: PubMedID
Association: gene-PubMedID associations by PubMedID of publication reporting gene signature
Measurement: association by data aggregation

Genes (1009):
AARS2, ABCA8, ABCC6P2, ABCD4, ABHD4, ABR, ACBD5, ACIN1, ACP2, ACTL6A, ADAM12, ADAMTS17, ADAMTS18, ADAMTSL4, ADARB1, ADD3, ADGRG2, ADH5, AEBP2, AFF4, AFTPH, AGFG2, AGK, AGRN, AHCTF1,
AKAP13, AKAP17A, AKAP19, AKT3, ALAD, ALDH1A1, ALDH1A2, ALDH2, ALDH3B1, ALG13, AMOTL2, AMPD2, ANAPC4, ANK3, ANKIB1, ANKRD28, ANKRD29, ANKRD37, ANP32E, ANXA2P2, ANXA8, AOPEP, AP1G2, AP1M1, AP1M2,
AP1S2, AP2A2, APAF1, APOBEC3A, APOC1, APOE, ARFGEF1, ARHGAP12, ARHGAP29, ARHGAP44, ARHGDIA, ARHGEF10, ARIH1, ARL4C, ARL4D, ARL6IP1, ARMC8, ARMCX1, ARNT2, ARPC5L, ARRDC4, ASAP1, ASAP2, ASF1A, ASXL1,
ATF3, ATG101, ATG2B, ATG3, ATL2, ATP10D, ATP11A, ATP6V0D1, ATP6V0D2, ATP6V1D, ATP8B1, ATPAF1, ATXN1, AXIN2, B3GALNT1, B3GALNT2, BAG1, BAG5, BARD1, BASP1, BBS2, BCL10, BCL2L1, BCRP2, BDH2,
BEND3, BHLHE22, BHMT2, BIN1, BLOC1S5, BLVRA, BLVRB, BMP7, BMPR1A, BMPR2, BNC1, BNC2, BNIP2, BOC, BORCS7, BPNT1, BRAP, BSPRY, BTBD3, BTBD8, BTN3A3, BUD23, C17orf58, C1QTNF1, C1QTNF3,
C21orf91, C2orf69, C3, C4B, C5orf34, CACNA1A, CACYBP, CADPS2, CALB2, CALCOCO1, CALCOCO2, CALD1, CALM2, CAMTA1, CAPN2, CARD16, CASP1, CASP9, CAST, CAV1, CAV2, CAVIN1, CBLL1, CBR4, CBX6,
CCDC88C, CCDC93, CCL28, CCNA2, CCND1, CCND2, CCND3, CD22, CD2BP2, CD47, CD99, CDC42, CDC42SE1, CDH6, CDK10, CDON, CDR2L, CELF1, CELF2, CENPU, CEP43, CEP57L1, CEP70, CEP78, CERS6,
CFAP91, CFAP96, CFH, CGN, CGNL1, CHCHD3, CHD7, CHKB, CHPT1, CHST15, CHST3, CIP2A, CKB, CKS1B, CLDN10, CLDN11, CLEC10A, CLEC4M, CMC2, CMTM3, CMTM4, CMTM8, CNOT12, CNOT7, COG6,
COL15A1, COL27A1, COL4A2, COL5A1, COL6A1, COMMD7, COX17, CP, CPE, CPPED1, CPSF3, CPVL, CRB2, CREBL2, CREM, CRIM1, CRIPAK, CRLF3, CRLS1, CSE1L, CSNK2A1, CSPP1, CSTF3, CTBP2, CTDSP2,
CTIF, CTNNAL1, CTSC, CTSV, CTTNBP2NL, CUX1, CX3CL1, CXXC5, CYB561A3, CYB5D1, CYB5D2, CYBC1, CYBRD1, CYP2U1, DAB2, DACH1, DBN1, DCAF13, DCAF15, DCK, DCN, DCTD, DDA1, DDR2, DDX17,
DDX39B, DDX59, DEF8, DEK, DELE1, DEPDC7, DHFR, DHRS7, DHTKD1, DIRAS3, DISP1, DMD, DNAH14, DNAJC2, DNAJC21, DNASE1L3, DOCK4, DOCK5, DOCK9, DPM1, DPP4, DPY19L1, DPY30, DPYD, DPYSL2,
DPYSL3, DSC3, DST, DSTYK, DTNA, DTYMK, DUSP5, DYNC2H1, E2F1, EBAG9, EBF1, ECPAS, EDN1, EEF2, EFEMP1, EFHC1, EFHC2, EFNB2, EIF3B, EIF4EBP2, EIF5B, ELOVL6, ELP2, EMSY, ENAH,
ENGASE, ENOSF1, ENPEP, EPB41L4A, EPB41L4B, EPC1, EPCAM, EPHB6, EPOR, ERBB4, ERCC5, ESRP1, ETV3, ETV6, EVA1C, EXOC5, EXOC6, EXOSC4, EXPH5, EZR, F11R, F2R, F2RL1, FAABTP, FAM120B,
FAM13B, FAM153A, FAM156A, FAM171A1, FAM91A1, FARP1, FBP1, FBXO45, FBXO9, FDX1, FECH, FEN1, FGD4, FGF18, FGF9, FGFR1OP2, FHL1, FLII, FLNC, FLRT2, FMO2, FMOD, FNTB, FOXN2, FPR1,
FRMD3, FRZB, FTLP3, FUNDC1, FXR1, FYRD1, FZD3, GABARAPL1, GABBR1, GABPB2, GALC, GALK2, GALNT7, GAS1, GATA3, GATA6, GCDH, GCLM, GGPS1, GHR, GINS1, GIT2, GLRB, GLUL, GNS,
GOLGA1, GOSR2, GPD2, GPHRB, GPR137B, GPR137C, GRHL2, GRK5, GSDME, GSTM5, GUCY1B1, GYPC, H1-2, H2AC19, H2AC6, H2AJ, H2AX, H2BC12, H2BC5, HACD2, HAND1, HAUS6, HDAC4, HDAC9, HEBP1,
HES1, HFE, HGF, HINT3, HLA-B, HLA-C, HLA-F, HLA-G, HLA-J, HLTF, HMGB3, HMOX1, HNRNPA1, HOXD4, HPCAL1, HS2ST1, HS6ST1, HSD11B1, ID1, ID2, IER5L, IFFO1, IFI35, IFI44, IFI6,
IFITM1, IFITM2, IFITM3, IFT70A, IGF1R, IGFBP4, IGLJ3, IL16, IL17RA, IL1B, IL7R, ING3, INHBA, INMT, INTS6L, IP6K1, IQCE, IRF2BP2, ISCU, ITGB2, ITLN1, IVD, JAG1, JAG2, JAK1,
JMJD1C, KAT2B, KCNB1, KCNE4, KCNK6, KCTD1, KCTD2, KDM3A, KIF20B, KIN, KLF2, KLHL24, KLK11, KLK5, KLK7, KNSTRN, KPNA4, KRT19, L3MBTL1, L3MBTL4, LAMA4, LAMC1, LARGE2, LATS2, LBR,
LCN2, LEMD1, LGALS1, LGALS8, LHX9, LINC00685, LIX1L, LMBR1, LMBRD1, LONP2, LONRF2, LPAR5, LPP, LRATD1, LRCH3, LRIG1, LRP1, LRP11, LRP2, LRP6, LRP8, LRPAP1, LRRC3B, LRRFIP1, LRRN4,
LSM14A, LSM5, LTBP1, LUC7L, LYPLAL1, MAFB, MAGEF1, MAL2, MALAT1, MAMLD1, MAN1C1, MANSC1, MAP3K12, MAP3K2, MAP4K3, MASTL, MBP, MCAM, MCFD2, MCM2, MCM8, MCOLN3, MCTP2, MDH1B, MDM4,
MED6, MEIS1, MEIS2, MEIS3P2, MET, METTL17, METTL25, MFAP5, MFSD6, MGME1, MGP, MIS18A, MKNK1, MKRN2, MLXIP, MMP14, MNDA, MPP7, MPPED2, MPZL2, MRE11, MRGPRF, MRS2, MSRA, MSRB2,
MTFR2, MTHFD2L, MTMR2, MTPAP, MTUS1, MUC1, MYCL, MYH14, MYL6, MYRF, MZF1, MZT1, NAA15, NAA38, NAA50, NBEA, NCAPD2, NCOA2, NDUFAF5, NDUFAF6, NDUFB8, NDUFB9, NEDD4L, NEDD9, NEK4,
NEK9, NEO1, NFASC, NFATC2IP, NFIA, NHERF1, NINL, NIPSNAP3B, NMD3, NMRK1, NOS1AP, NOTCH1, NOTCH4, NR2F2, NUAK2, NXT2, OAZ1, OBSL1, OCLN, OGT, OLFML1, OPN3, OS9, P4HA2, PABPN1,
PACSIN2, PAFAH1B1, PAIP1, PAK1IP1, PALM, PAPOLA, PAPSS2, PARG, PARP8, PARVB, PATZ1, PCCB, PCDHAC2, PCDHB10, PCDHGC5, PCGF5, PCMTD1, PCNX1, PCOLCE2, PDCD2L, PDE3A, PDE4DIP, PDGFD, PDGFRA, PDHX,
PDZK1IP1, PELI1, PER1, PFDN1, PFDN4, PFDN6, PFKP, PGM1, PHC3, PHIP, PHYKPL, PI4KA, PIGC, PIK3C2A, PILRA, PKD1P1, PKD2, PLAGL2, PLCE1, PLEKHF2, PLEKHG1, PLLP, PLPP1, PLPP4, PLSCR4,
PLXNB2, PMAIP1, PMP22, PNISR, PNRC1, POC1B, POLR2H, POLR2K, PPIC, PPIG, PPM1H, PPM1K, PPP1R2, PPP2R3A, PPP2R5C, PPP3CB, PRELID3B, PREX2, PRKAB1, PRKAR1A, PRKCI, PRKD1, PRNP, PROS1, PRPF38A,
PRR15, PRSS22, PSAP, PSENEN, PSMB9, PSRC1, PTBP2, PTBP3, PTCD3, PTEN, PTK2, PTN, PTP4A1, PTPRF, PTPRG, PUF60, PUM2, PURB, PWWP3B, PXDN, PYM1, QPRT, QSOX1, R3HDM4, RAB14,
RAB20, RAB22A, RAB25, RAB27B, RAB3D, RABL2B, RANBP9, RAPGEF6, RASSF8, RASSF9, RBM25, RBM33, RBM39, RBM5, RCC2, REC8, RECK, REEP1, RERG, REST, RETREG2, RFC3, RGCC, RHBDF1, RHNO1,
RIT1, RLF, RNASEL, RNF138, RNF144B, RNH1, RNU7-45P, ROBO3, RPGR, RPL10A, RPL3, RPS12, RPS3A, RRAS, RSBN1, RSF1, RSRC1, RYBP, S100A10, S100PBP, SARAF, SBSPON, SCAMP3, SCAMP4, SCRIB,
SCYL2, SDHAF3, SEC62, SELENOP, SEMA3C, SEMA3D, SEMA6D, SENP5, SEPHS1, SEPTIN11, SERINC3, SERP1, SERPINB9, SERPING1, SERTM1, SETD3, SETD5, SETDB2, SF1, SFPQ, SGSH, SH3BP4, SHE, SHISA3, SHISA5,
SIKE1, SINHCAF, SIPA1L3, SKA2, SKIL, SKP1, SLAIN2, SLC19A2, SLC22A5, SLC25A27, SLC25A37, SLC26A2, SLC28A3, SLC35A3, SLC35B4, SLC35E1, SLC35E3, SLC35F2, SLC39A4, SLC50A1, SLC9B2, SLCO3A1, SLIT2, SMAD1, SMAD7,
SMARCC1, SMARCD3, SMC4, SMNDC1, SNAP23, SNCA, SNORA64, SNORA70, SNORD50B, SNRPA1, SNTB1, SNX1, SNX16, SNX4, SON, SORBS2, SORD, SORL1, SORT1, SOX9, SPA17, SPART, SPATS2, SPEG, SPG7,
SPHAR, SPIRE1, SPOCK1, SPON1, SPR, SPRTN, SPRY1, SPTBN1, SQLE, SRPK2, SS18L1, ST14, ST6GALNAC4, STAT6, STAU2, STIL, STIM2, STK38L, STOX2, STRBP, STRN, STX6, SULF1, SULT1A1, SULT1A2,
SULT1A4, SYNGR1, SYTL2, TACC1, TASOR, TBC1D1, TBC1D22A, TBC1D2B, TCEAL2, TCF25, TCHP, TDRP, TFAM, TFDP2, TFE3, TFPI2, TGM1, THAP12, THAP2, TIPARP, TIPE1, TLN1, TMCC1, TMED10, TMEM176B,
TMEM214, TMEM237, TMEM259, TMEM9B, TMPO, TMSB15A, TMT1A, TMX4, TNFSF13B, TNNT2, TNS2, TOX, TPCN2, TPD52, TPD52L1, TPM2, TPM3, TPP1, TRA2A, TRAF5, TRAPPC13, TRIM33, TRIM4, TRIM56, TRIM59,
TRIOBP, TRIP13, TRMT10C, TRNP1, TRO, TRPC1, TRPS1, TSLIG2, TSNAX, TSPAN4, TSPYL2, TTC17, TTC7A, TUBA4A, TUBB, TUG1, TXN, TXNIP, TXNL4B, TXNRD3, TYRP1, UBALD2, UBB, UBBP1, UBE2D3,
UBE2E1, UBE2G2, UBE2W, UBR5, ULK2, UNKL, UPK3B, URI1, UROD, USP1, USP7, UVSSA, VANGL1, VANGL2, VARS2, VAV3, VEGFA, VGLL3, VIM, VPS13A, VPS37B, VRK1, VSIR, WASF3, WBP11,
WBP1L, WBP4, WDR19, WDR43, WDR54, WDR55, WDR73, WDR75, WDR89, WEE1, WNT2B, WT1, WTAP, WWC2, XIST, YES1, YIPF5, ZBTB10, ZBTB21, ZBTB35, ZBTB7A, ZC3H13, ZC3H8, ZCRB1, ZDHHC21,
ZDHHC7, ZFPM2, ZHX1, ZMYND8, ZNF138, ZNF207, ZNF253, ZNF260, ZNF267, ZNF274, ZNF281, ZNF302, ZNF354A, ZNF395, ZNF430, ZNF443, ZNF500, ZNF503, ZNF506, ZNF516, ZNF519, ZNF641, ZNF675, ZNF682, ZNF718,
ZNF721, ZNF738, ZNF770, ZNF85, ZNF92, ZRANB3, ZSCAN16, ZYX, ZZEF1
